# regulation of potassium ion transport

Organism: Gallus gallus
Source: Gene Ontology annotations
Aspect: biological process
Evidence codes: IDA direct assay; IEA electronic annotation; ISS sequence or structural similarity

Any process that modulates the frequency, rate or extent of the directed movement of potassium ions (K+) into, out of or within a cell, or between cells, by means of some agent such as a transporter or pore.

Genes annotated directly (4):
- KCNG4 (potassium voltage-gated channel modifier subfamily G member 4): involved in, IEA
- KCNG3 (potassium voltage-gated channel modifier subfamily G member 3): involved in, IEA
- KCNG2 (potassium voltage-gated channel modifier subfamily G member 2): involved in, IDA PMID:12060745; ISS
- KCNE1 (potassium voltage-gated channel subfamily E regulatory subunit 1): involved in, IEA

Further genes annotated to more specific terms (28):
KCNQ1, ATP1B1, AKAP6, DPP10, PTK2B, KCNIP3, YWHAE, KCNAB1, KIF5B, KCNAB2, FHL1, KCNE2, KCNH2, ATP1B3, CAV1, ACTN2, WNK4, KCNIP4, NEDD4, DLG1, WNK2, CACNA1D, WNK1, KCNS1, KCNS2,
KCNE5, CASQ2, KCNIP2

Identifier: GO:0043266
Synonyms: regulation of K+ transport; regulation of potassium transport
Parent terms: is a regulation of metal ion transport
Regulates: regulates potassium ion transport
Child terms with annotated genes: negative regulation of potassium ion transport (7); positive regulation of potassium ion transport (15); regulation of potassium ion transmembrane transport (27)
